# sphingolipid biosynthetic process (GO:0030148)

Organism: Saccharomyces cerevisiae
Source: YeastEnrichr library GO Biological Process 2018
Set type: genes annotated to a Gene Ontology biological process

Genes (29):
- FLC3 (putative flavin adenine dinucleotide transporter)
- CSG2 (mannosylinositol phosphorylceramide synthase regulatory subunit)
- ELO3 (fatty acid elongase ELO3)
- LAG1 (sphingosine N-acyltransferase LAG1)
- SUR2 (sphingosine hydroxylase)
- YSR3 (sphinganine kinase YSR3)
- SUR1 (mannosylinositol phosphorylceramide synthase catalytic subunit SUR1)
- YPC1 (phytoceramidase)
- LCB1 (serine C-palmitoyltransferase LCB1)
- ELO1 (fatty acid elongase ELO1)
- PHS1 (enoyl-CoA hydratase PHS1)
- ELO2 (fatty acid elongase ELO2)
- YOR365C (putative flavin adenine dinucleotide transporter)
- ISC1 (inositol phosphosphingolipid phospholipase)
- LAC1 (sphingosine N-acyltransferase LAC1)
- SKN1 (beta-glucan synthesis-associated protein SKN1)
- AUR1 (inositol phosphorylceramide synthase)
- CSH1 (mannosylinositol phosphorylceramide synthase catalytic subunit CSH1)
- FLC1 (flavin adenine dinucleotide transporter)
- TSC10 (3-dehydrosphinganine reductase)
- LIP1 (sphingosine N-acyltransferase subunit LIP1)
- IPT1 (inositolphosphotransferase)
- FLC2 (flavin adenine dinucleotide transporter FLC2)
- IFA38 (ketoreductase)
- YDC1 (alkaline dihydroceramidase)
- LCB3 (sphinganine kinase LCB3)
- ARV1 (sterol homeostasis protein ARV1)
- LCB2 (serine C-palmitoyltransferase LCB2)
- TSC11 (TORC2 complex subunit TSC11)
